Organism: Homo sapiens
Source: Human Phenotype Ontology gene annotations

Genes with this phenotype in their diseases (3):
- COL9A1 (collagen type IX alpha 1 chain): Multiple epiphyseal dysplasia due to collagen 9 anomaly (ORPHA:166002, occasional)
- COL9A2 (collagen type IX alpha 2 chain): Multiple epiphyseal dysplasia due to collagen 9 anomaly (ORPHA:166002, occasional)
- COL9A3 (collagen type IX alpha 3 chain): Multiple epiphyseal dysplasia due to collagen 9 anomaly (ORPHA:166002, occasional)

Phenotype: Fragmented metacarpal epiphysis
Fragmented appearance of the epiphyses of the metacarpals.
Identifier: HP:0009189
Synonyms: Fragmentation of end part of the long bone of hand; Fragmentation of the metacarpal epiphyses
Parent terms: is a Fragmented upper limb epiphysis; is a Abnormal metacarpal epiphysis morphology
